GO Biological Process Annotations 2025
Organism: Homo sapiens
Source: Harmonizome
curated annotations of genes with biological processes

SH2B3 (negative regulation of Kit signaling pathway; Any process that stops, prevents or reduces the frequency, rate or extent of Kit signaling pathway. (Gene Ontology, GO_1900235))
ENPP7, PLA2G6, PRKCD, SIRT3, SPHK2 (positive regulation of sphingolipid biosynthetic process; Any process that increases the rate, frequency or extent of sphingolipid biosynthesis. Sphingolipid biosynthesis is the chemical reactions and pathways resulting in the formation of sphingolipids, any of a class of lipids containing the long-chain amine diol sphingosine or a closely related base (a sphingoid). (Gene Ontology, GO_0090154))
PHACTR4, SLC2A10 (negative regulation of integrin-mediated signaling pathway; Any process that stops, prevents or reduces the frequency, rate or extent of integrin-mediated signaling pathway. (Gene Ontology, GO_2001045))
PRKAG1, PRKAG2, PRKAG3 (regulation of carbon utilization)
SLC7A10 (D-serine transmembrane transport)
SLC33A1 (acetyl-CoA transmembrane transport)
KDM2B (initiation of neural tube closure; The process in which closure points are established at multiple points and along the neural rostrocaudal axis. (Gene Ontology, GO_0021993))
SH3GLB1 (protein localization to vacuolar membrane)
GZMA (negative regulation of endodeoxyribonuclease activity; Any process that stops or reduces the rate of endodeoxyribonuclease activity, the hydrolysis of ester linkages within deoxyribonucleic acid by creating internal breaks. (Gene Ontology, GO_0032078))
ATG12, ATG5 (regulation of viral translation)
MACROH2A1 (positive regulation of endodermal cell differentiation)
SLC38A3, SLC38A5 (asparagine transmembrane transport)
SLC29A1, SLC29A2, SLC29A3 (guanine transmembrane transport)
IL17F (regulation of interleukin-16 production)
ADM (positive regulation of progesterone biosynthetic process)
AKT2, NCK1, PKP1 (positive regulation of cap-dependent translational initiation; Any process that activates or increases the frequency, rate or extent of cap-dependent translational initiation. (Gene Ontology, GO_1903676))
ATP2C1, SLC30A10, SLC39A14, SLC39A8 (manganese ion homeostasis)
BMP10, ENG, MYH6, NOG, PROX1 (atrial cardiac muscle tissue morphogenesis; The process in which the anatomical structure of cardiac atrium muscle is generated and organized. (Gene Ontology, GO_0055009))
ANGPT2 (negative regulation of positive chemotaxis; Any process that stops, prevents, or reduces the frequency, rate or extent of the directed movement of a motile cell or organism towards a higher concentration in a concentration gradient of a specific chemical. (Gene Ontology, GO_0050928))
PRKDC (positive regulation of platelet formation)
ACOT7 (long-chain fatty-acyl-CoA catabolic process; The chemical reactions and pathways resulting in the breakdown of long-chain fatty-acyl-CoAs, any derivative of coenzyme A in which the sulfhydryl group is in a thioester linkage with a medium-chain fatty-acyl group. A long-chain fatty acid is a fatty acid with a chain length between C13 and C22. (Gene Ontology, GO_0036116))
ITGA4 (negative regulation of protein homodimerization activity; Any process that decreases the frequency, rate or extent of protein homodimerization, interacting selectively with an identical protein to form a homodimer. (Gene Ontology, GO_0090074))
LAPTM4B, LAPTM5 (regulation of lysosomal membrane permeability; Any process that modulates the frequency, rate or extent of the passage or uptake of molecules by the lysosomal membrane. (Gene Ontology, GO_0097213))
POT1 (positive regulation of telomeric D-loop disassembly)
RIDA (threonine catabolic process; The chemical reactions and pathways resulting in the breakdown of threonine (2-amino-3-hydroxybutyric acid), a polar, uncharged, essential amino acid found in peptide linkage in proteins. (Gene Ontology, GO_0006567))
SLAMF8 (negative regulation of dendritic cell chemotaxis)
NUMA1 (regulation of mitotic spindle elongation)
DDRGK1, IL10, IL2, XBP1 (positive regulation of plasma cell differentiation; Any process that activates or increases the frequency, rate or extent of plasma cell differentiation. (Gene Ontology, GO_1900100))
TRPV1 (response to capsazepine)
JAK3 (regulation of FasL production)
